Gene list: brown fat cell differentiation
Species: Homo sapiens
Database: Harmonizome dataset GO Biological Process Annotations 2023
Description: The process in which a relatively unspecialized cell acquires specialized features of a brown adipocyte, an animal connective tissue cell involved in adaptive thermogenesis. Brown adipocytes contain multiple small droplets of triglycerides and a high number of mitochondria. (Gene Ontology, GO_0050873)
Link: http://amigo.geneontology.org/amigo/term/GO_0050873
Set type: biological process
Association: gene-biological process associations from curated gene annotations
Measurement: association by literature curation

Genes (9):
ADIG ADIPOQ FFAR4 METRNL PPARGC1A PRDM16 SLC39A13 UCP1 ZNF516
